connective tissue disease
Homo sapiens, Alliance of Genome Resources disease annotations

A musculoskeletal system disease that affects tissues such as skin, tendons, and cartilage.

Identifier: DOID:65
Synonyms: connective tissue diseases; connective tissue disorder; disorder of connective tissue
Parent terms: is a musculoskeletal system disease; is a Skin and Connective Tissue Diseases
Child terms with annotated genes: cutaneous lupus erythematosus (9); arterial tortuosity syndrome (3); autoimmune disease of skin and connective tissue (135); BCARD syndrome (1); bone disease (1449); Stickler syndrome (6); congenital vertical talus (1); hyaline fibromatosis syndrome (1); dermatomyositis (33); Osteopoikilosis (2); cartilage disease (254); fibrodysplasia ossificans progressiva (8); rheumatic disease (368); synovitis (3); pseudoxanthoma elasticum (11); interstitial lung disease (248); mucinoses (19); cutis laxa (16); cellulitis (9); Noonan syndrome (28); dental pulp disease (10); lipodystrophy (30); bullous skin disease (57); collagen disease (182); Peyronie's disease (1); Connective Tissue Neoplasms (428); systemic lupus erythematosus (150); homocystinuria (11)
Further genes annotated only to more specific terms: 1844
Evidence codes: IAGP association of genotype and phenotype; IDA direct assay; IEP expression pattern

Associated genes (12):
- ELN (elastin): marker, IEP PMID:6736354
- EMILIN1 (elastin microfibril interfacer 1): implicated, IAGP
- IPO8 (importin 8): implicated, IAGP
- LTF (lactotransferrin): marker, IEP PMID:8296641
- PIEZO2 (piezo type mechanosensitive ion channel component 2): implicated, IAGP
- PRKAR1A (protein kinase cAMP-dependent type I regulatory subunit alpha): implicated, IAGP PMID:10973256
- SNRPA (small nuclear ribonucleoprotein polypeptide A): implicated, IDA PMID:2968364
- SNRPA1 (small nuclear ribonucleoprotein polypeptide A'): implicated, IDA PMID:2968364
- SNRPB2 (small nuclear ribonucleoprotein polypeptide B2): implicated, IDA PMID:2968364
- SNRPC (small nuclear ribonucleoprotein polypeptide C): implicated, IDA PMID:2968364
- SNRPD1 (small nuclear ribonucleoprotein D1 polypeptide): implicated, IDA PMID:2477448
- TGFB1 (transforming growth factor beta 1): marker, IEP PMID:9274625
